# negative regulation of osteoblast differentiation

Organism: Mus musculus
Source: miEAA, miRPathDB GO Biological process mature

microRNAs (1):
mmu-miR-2861
